# mir-3150

Organism: Homo sapiens
Source: miEAA, miRBase Family precursor

microRNAs (2):
- hsa-mir-3150a
- hsa-mir-3150b
